Organism: Homo sapiens
Source: TISSUES (Jensen lab), knowledge channel; confidence from 1 to 5
Aspect: BrendaTissueOBO

Genes annotated directly (2):
- SPRR3 (small proline rich protein 3): confidence 4, UniProtKB-RC
- CXCL14 (C-X-C motif chemokine ligand 14): confidence 4, UniProtKB-RC

Term: oral mucosa
The mucous coat (membrane) lining the oral cavity.
Identifier: BTO:0002860
Parent terms: is a mucosa; part of mouth
Child terms with annotated genes: oral epithelium (1)
